# TG(20:4(5Z,8Z,11Z,14Z)/20:3(5Z,8Z,11Z)/22:4(7Z,10Z,13Z,16Z))

Organism: Homo sapiens
Source: Harmonizome dataset HMDB Metabolites of Enzymes
Set type: metabolite
Association: protein-metabolite associations by manual literature curation
Measurement: association by literature curation

Genes (34):
CPT2, LIPA, LIPE, LPL, CPT1B, SLC27A1, PNLIPRP1, LIPG, LIPF, PNPLA3, P4HB, MGLL, DGAT2, APOA4, APOA1, PNLIP, MOGAT3, PNLIPRP2, CEL, APOB, MTTP, LIPC, MOGAT2, CD36, APOC3,
DGAT1, PNPLA4, PLB1, CETP, CES1, APOA5, MOGAT1, APOE, CPT1A

Link: http://www.hmdb.ca/metabolites/HMDB54146
